Organism: Rattus norvegicus
Source: Gene Ontology annotations
Aspect: biological process
Evidence codes: IEA electronic annotation; ISO sequence orthology

Genes annotated directly (4):
- Ezh2 (enhancer of zeste 2 polycomb repressive complex 2 subunit): involved in, IEA; ISO
- Calr (calreticulin): involved in, IEA; ISO
- Cnot1 (CCR4-NOT transcription complex, subunit 1): involved in, IEA; ISO
- Pramex1 (PRAME like, X-linked 1): involved in, ISO

Genes annotated directly: acts upstream of or within, ISO (4):
Zfp536 Tgif1 Dhrs3 Cyp26b1

GO term: negative regulation of retinoic acid receptor signaling pathway
Any process that stops, prevents, or reduces the frequency, rate or extent of retinoic acid receptor signaling pathway activity.
Identifier: GO:0048387
Synonyms: down regulation of retinoic acid receptor signaling pathway; down-regulation of retinoic acid receptor signaling pathway; downregulation of retinoic acid receptor signaling pathway; negative regulation of RAR signaling pathway; negative regulation of RAR signalling pathway; negative regulation of retinoic acid receptor signalling pathway
Parent terms: is a regulation of retinoic acid receptor signaling pathway; is a negative regulation of intracellular signal transduction
Regulates: negatively regulates retinoic acid receptor signaling pathway
